Organism: Pseudomonas aeruginosa PAO1
Source: Gene Ontology annotations
Aspect: biological process
Evidence codes: IBA biological aspect of ancestor; IEA electronic annotation

Genes annotated directly (3):
- accD (acetyl-CoA carboxylase carboxyltransferase subunit beta): involved in, IBA
- PA4005 (hypothetical protein): involved in, IEA
- rplM (50S ribosomal protein L13): involved in, IBA

Further genes annotated to more specific terms (3):
rsmA PA4595 PA4463

GO term: negative regulation of translation
Any process that stops, prevents, or reduces the frequency, rate or extent of the chemical reactions and pathways resulting in the formation of proteins by the translation of mRNA or circRNA.
Identifier: GO:0017148
Synonyms: down regulation of protein biosynthetic process; down-regulation of protein biosynthetic process; downregulation of protein biosynthetic process; negative regulation of protein anabolism; negative regulation of protein biosynthesis; negative regulation of protein biosynthetic process
Parent terms: is a regulation of translation; is a negative regulation of gene expression; is a negative regulation of protein metabolic process
Regulates: negatively regulates translation
Child terms with annotated genes: negative regulation of translational elongation (2); negative regulation of translational initiation (1)
